Organism: Drosophila melanogaster
Source: FlyBase gene groups

Mitochondrial calcium uniporter complex - cg4704 variant (MCUNI-T) (4):
EMRE MICU3 MCU CG4704

Mitochondrial calcium uniporter complex (MCUNI) (4):
EMRE MCU MICU1 MICU3

Gene group: Mitochondrial calcium uniporter complexes (MCU-CPXS)
Identifier: FBgg0001891
Parent terms: subgroup of Calcium-activated ion channels (CAACT); subgroup of Calcium channel subunits (CAC)
Child terms with annotated genes: Mitochondrial calcium uniporter complex - cg4704 variant (MCUNI-T) (4); Mitochondrial calcium uniporter complex (MCUNI) (4)
